# paracrine cell

Organism: Danio rerio
Source: FishEnrichr library Anatomy GeneRIF Predicted zscore
Set type: genes predicted for the term from their co-expression with genes already linked to it

Genes (40):
adgra2, ahr2, angptl2b, aqp8a.1, ccdc80, cdh5, col12a1a, dusp6, epas1b, gpib, heg1, hspb7, itgb1a, jag1b, kank2, kcnh6a, lrp5, ltbp3, lum, mef2ca, mmp2, myo1cb, myo1ea, nkx2-5, notch1b,
nppa, popdc2, rnf207b, serpine1, smad3a, smtnl2, sparc, svep1, tgfb1a, tgfb2, tgfb3, thpo, trpv4, urp1, vgll4b
